Organism: Homo sapiens
Source: ChEA3 tissue library, retina
Content: genes co-expressed with the factor in samples of this tissue

Co-expressed genes (300):
ZNF610, ZNF548, ZNF45, ZNF177, ZNF677, ZNF226, ZC4H2, RP11-419C5.2, RP11-722G7.1, HNRNPA1L3, ZNF566, ZNF20, RABL2B, NUDT10, CH17-5A7.1, ZNF681, SLC25A17, TEKT3, ZNF830, ZNF74, RAB9B, ZNF761, ZNF614, RAB36, MTCO2P27,
ZFP28, ZFP82, IPO5P1, ZNF17, TBX21, FAM217B, NPIPA5, ASH2L, C20orf96, CTD-2561J22.3, AS3MT, ZNF415, ST8SIA2, SETD4, CXCL13, ZNF440, POU2AF3, TMEM191C, ZNF567, DPY19L3, CA14, AC074141.3, NCOR1P1, ZNF329, COQ6,
ADGRG5, CEP76, ZNF134, ZNF157, CTD-2583A14.1, WDR88, GCNA, ZNF8, ZFP30, VMAC, TRPC6P1, AC009060.2, ZNF419, ZNF222, ZNRF1, TEFM, ZNF551, RP11-166B2.1, ZNF627, NDUFAF5, RP11-167N4.5, GPR156, HMG20A, ZNF682, ZNF285,
SPCS2, PRKX, ZNF558, CTC-459F4.6, RP11-506B6.7, FAM227A, PRKAG3, SDHC, ABI2, SLC7A9, RP11-403F21.4, PIGA, C17orf75, ABCC6P2, INCA1, AC004381.8, RP11-458F8.3, SOCS7, TMEM231, ITIH2, ZNF256, HTR3A, ZNF625-ZNF20, ZNF766, ZNF345,
RP11-294C11.8, CTD-2554C21.2, HMGB1P32, ZNF211, TLX1, NPIPB6, GOLGA6A, GGT3P, CTD-2542C24.14, RP11-803B1.2, OR5I1, SFT2D3, ZNF431, GPR139, TTLL9, MTND2P21, GOLGA8IP, LL22NC03-80A10.11, OR4C5, RIBC2, ZNF83, OR52W1, ZNF155, PYHIN5P, OR10G3,
ZNF559, TRBV7-3, GPR173, MTCO1P48, PARP11, EPO, GOLGA6L1, RP11-60C6.3, CTD-2132H18.5, PTGES3P4, DAB1, PRR30, TCP11X1, CSTL1, ZNF302, RPL23AP7, GHRHR, AC068279.3, CXorf51B, OR7E115P, ASGR2, ZNF565, GALNTL5, RP11-211N8.6, ZNF304,
HNRNPA1P73, ZNF439, ZNF461, CTPS2, GLUD2, CHKB, RP11-159D12.5, MTND1P11, HLA-DRB6, KYNUP2, ZNF75D, C16orf46, RP11-16E18.1, RP11-536C10.13, HSDL1, INTS6L, FAM238B, SPIN2A, HSD3B1, ZNF649, RP11-15J23.1, OTOR, XKR7, ZNF230, RPL34P3,
MTND4LP14, TCAM1P, KRT126P, MTND1P14, AARD, RP13-401N8.3, NPIPB11, MTND4P26, DOK3, ZNF554, NKAP, SSX2B, MRPL42P2, IGHVII-44-3, UBE2L5, SNUPN, BLOC1S3, MTND2P24, CCDC63, RTL5, NBPF6, RP5-905H7.7, RP11-401E5.2, RP11-88L20.1, HNRNPA3P4,
TRIM66, MTND4LP17, DMC1, RP11-114H24.2, FAM221B, DNM1P34, RAB6C-AS1, AMOT, MRGPRX1, TBC1D21, OR1J1, AC098614.3, MTND6P2, MIS12, RP11-432M8.5, OR52A1, SLC36A3, ZNF334, COG1, KRTAP6-3, ZNF420, MTND3P25, SMIM21, RP11-30P21.2, RABL2A,
ARMC12, MTND4P24, MUC2, AC015922.5, APOC4-APOC2, RP11-652G5.1, RPAIN, C11orf40, MTCO2P9, SHLD1, GLULP3, CRTAM, ANTXRL, GFRAL, TNNI3, AC115115.4, OR10H3, IKZF4, ZNF542P, CTD-2651B20.4, LRRC74BNL, MTND6P20, CTSLP6, AC090283.3, RPS6P20,
AC006116.22, OR4C7P, OR2M7, BPIFA4P, C8A, RP11-526D8.7, RP11-1109M24.14, C5orf47, PRPF19P1, CYP2A6, RP11-817O13.1, TMEM91, CFHR5, CYP2C18, TGIF2, SERPINB4, RAPGEFL1, OR4A2P, SSX4, SSX4B, CWC25, RP11-654F3.1, USP6, PNN, MRPL35P2,
GOLGA6D, SOST, SYF2P1, AC092162.2, OGG1, FAM209B, ELP2, MTCO1P9, ZNF160, LRRC37A11P, DDX3P3, XAGE2, LY6G6C, AC016629.7, ZNF266, AC073657.1, CH17-132F21.4, MTND3P2, PIK3R6, HIGD1AP13, MTCO2P17, LIAT1, CDHR4, ZNF826P, ZNF763

Transcription factor: ZNF223 (zinc finger protein 223)
